Gene set: pde7b
Organism: Homo sapiens
Source: Harmonizome dataset GeneRIF Biological Term Annotations
Set type: biological term
Association: gene-biological term associations from literature-supported statements describing functions of genes
Measurement: association by literature curation
phosphodiesterase 7B. The 3',5'-cyclic nucleotides cAMP and cGMP function as second messengers in a wide variety of signal transduction pathways. 3',5'-cyclic nucleotide phosphodiesterases (PDEs) catalyze the hydrolysis of cAMP and cGMP to the corresponding 5'-monophosphates and provide a mechanism to downregulate cAMP and cGMP signaling. This gene encodes a cAMP-specific phosphodiesterase, a member of the cyclic nucleotide phosphodiesterase family.[provided by RefSeq, Apr 2009] (NCBI Entrez Gene Database, 27115)

Genes (4):
- DNAAF4 (dynein axonemal assembly factor 4)
- TCF12 (transcription factor 12)
- PDE7B (phosphodiesterase 7B)
- ZNF280D (zinc finger protein 280D)
